# gall bladder (part 2 of 3)

Organism: Sus scrofa
Source: TISSUES (Jensen lab), experiments channel; confidence from 1 to 5
Aspect: BrendaTissueOBO

A small, pear-shaped muscular sac, located under the right lobe of the liver, in which bile secreted by the liver is stored until needed by the body for digestion.

Genes annotated directly: confidence 0, Array, continued:
ADGRB3 PKP1 RWDD1 NUP62 HES6 NRXN1 PLXND1 DDX23 EPHB4 SLC75A1 UBE2T F1RI37_PIG UNC45A GLT8D2 CGN TRAF7 OCIAD2 UBA7 AMOTL2 RXRG PIP4P2 HDAC10 TMEM129 INO80E NFYA
TEDC2 ZBTB7B MED27 AP2S1 QRICH2 MACC1 COL9A2 HOXB9 CTNNA2 CRYBB2 HMGA2 FAM114A2 SH2B1 PLIN2 VANGL1 RIPK1 ABL2 C1QL3 SUGCT MPI GSE1 TBC1D15 ANKRD42 TMEM26 NLE1
UTS2 USP21 EPHA8 DHX57 SEMA6A CDC25A CAPRIN2 BMP5 MTCL1 TUBA8 CSPP1 PSIP1 JAG2 AFG2A C2CD2 MRPS31 TSC2 GPC4 LOC100521562 PRPF3 RASSF1 KCNK15 GOLGA2 P2RX4 NPFF
ING2 CDK3 CFAP58 TRIM3 RAD54B XIRP2 APBB1 NMUR2 CPN1 LOC100513868 ANKH CD22 LPCAT2 TBC1D17 NGB POLE PICK1 CDON CEP57 LCOR NARF PITX3 CAPN6 SHISA2 NPHP3
DCAF13 CST7 MNX1 MRPS6 BFSP1 MIER1 IFT22 SLC28A3 COL26A1 EZH1 ORC1 SLC35D1 PSMA5 RACGAP1 IGSF11 TRIM62 SLC12A9 NUDT2 CD72 ATG16L1 BLTP3B MIPEP MAGEL2 TRIB1 NUDT16
CHD7 P2RY12 WDR62 MNMIP1 SNAPC1 PRR19 UBR3 USB1 PDPN LOC100512210 RAF1 MX2 TTC9 MTOR ZNF235 KCTD11 SOCS7 C2CD3 ASB8 SCN1B TRIM15 STK40 SMC6 THBD ALKBH4
MTREX ASCL4 FNTB NDUFA5 DNAJC21 CTBP2 PLAU SLC39A4 CCDC24 THAP3 RMDN3 STS-2 CELA2 BMP2K DNPEP EOGT ATP6V0A4 IL33 UPRT AGTPBP1 C2orf88 PAK6 TBC1D31 IL1A GRB7
CLCN6 CA10 ATG14 GRHPR PDZK1IP1 SATB1 NDOR1 F1RYH2_PIG CCDC88A SLC35F3 RFC1 GHR CAMKK1 ORAI2 DHTKD1 ATP10D TSR2 GDPD5 ADAMTS8 USP47 POLR1A STX4 NSUN4 BCORL1 NUP35
UBA6 TMEM151B HSD11B2 USP5 PLCH2 FUT9 CASP9 HIVEP1 PSMG3 EXOC3L2 SOST TTBK2 ACAT2 POLR3B ADCK2 CD69 ZNF518B LOC100516817 SMIM19 SLC30A3 DDX10 UCP3 TAF1B CGRRF1 ARL2BP
ADA TPRG1L SPRYD4 C6orf62 PRKCG PTGES3 ALKBH2 PENK NEIL1 BLTP2 THOC6 COL6A5 A0A287AX26_PIG BHLHA15 TMEM168 FAM217B MAGI1 GPATCH4 MYL1 SACK1D GPR26 TRIP6 GUF1 STC2 SELL
PSMD9 STEAP1 A0A5G2R693_PIG CRELD2 MORC3 MRE11 MED17 TSTD2 MLH1 TIMM8B ATL3 GNG14 ETHE1 DCAF10 NGFR PDE9A MIR505 PDCD7 SH3BGR STRIP1 SLC25A53 FAM124A CLDN23 SLC16A6 FILIP1
ATP10A CTRL FAM149B1 LLPH MBD1 KCTD17 LOC100154323 CHCHD5 BCAS4 P4HA3 TMEM108 A0A5G2QKY7_PIG PDZD11 COASY DDX20 TTC7A SLC33A1 CELF6 PEX2 USP35 MYO1G LOC110258642 SYNDIG1 CAMSAP2 FAM117A
CDH16 FOLH1B NCMAP ZMYM5 MAP1A HOXB4 ACSM5 PPP5C FLT3 OSBPL5 DNAJA4 NRIP2 MAP3K13 GGPS1 KIF21A MMP11 PIGH SLC68A1 TMEM154 SERTAD4 ZNF830 CCDC61 G6PC3 ABHD11 PLEKHS1
TMPRSS6 DUSP2 TPM4 TEX14 BTC DHX8 REXO1 SDF2 LRRFIP2 RHCE RPRML EIF2D EIF2AK3 TMEM178B FBXO39 SERPINA3-2 CRACR2A LOC110258631 ZEB1 PSD MAP2K5 ZNF146 NEK8 ITFG2 AARS2
CATSPERG RASSF6 KRT15 HAND1 GRAP2 SP4 DOLPP1 MINDY4 SFT2D2 URGCP PPP1R8 HNRNPLL NOS2 DCLRE1A NPAS3 TCFL5 ZNF648 C12orf29 THBS3 CATSPER2 GSTCD VRK3 ESRRG DDX56 MPG
SARS2 C1QTNF7 LMTK1 AP1S1 DNAAF11 OTOP3 MYOZ2 SPNS1 THAP4 LOC100524388 LOC110255221 SPSB3 OR51G2 RNF123 CEP76 SLC45A2 EMILIN2 PNLIP GPD1L WFDC3 CENPA TSPO SFRP5 TMEM102 PRRC2B
WDR24 DHX34 CMTR2 TARS1 MTG1 LOC102166678 NARS2 CDKN1A LRWD1 EMC2 GABRP EDEM2 NAAA SNUPN MGAT3 SLC18B1 SNX25 ABAT METAP1D BIN3 VPS16 DNAJC12 SLC5A8 SCO2 NAA16
ALDH16A1 PTCRA OMA1 MEPCE MAGIX UBE2B MTMR14 SERPINB5 EED PRRC1 RAD54L2 CAV2 S1PR2 OGG1 IMMP2L LOC100620339 DTX3L SLC22A3 AGAP3 DHX58 WEE2 C6H19orf18 HNMT PRLR PEX14
I3L7K4_PIG ZFAT AEN ALG14 ANP32E MAP6 GPR83 MAGOHB LOC100620532 WNT7A NOL8 DCX TPBG CEP97 RGR RAB20 MYBBP1A ZSWIM9 RAPGEFL1 CRTAC1 FGF8 DLEU7 NOPCHAP1 SYNDIG1L HECTD4
PKLR LOC100153240 GPR37L1 LOC110255360 ATIC FBXL18 GJD4 A0A5G2R6Z1_PIG DCTN3 PIAS4 TBC1D16 ARL6 ZNF79 KCNJ11 RELL1 GTPBP10 FCRLA LRRN2 NAT8 LOC100154723 ENHO TSPAN6 NOB1 LOC110255172 NMD3
RDH5 SLC24A2 XRRA1 TTC4 WNT4 FAM78A VEGFC PSMD6 DHRS1 JADE1 LOC100154042 AP4S1 MRPS7 TNFRSF19 PALM2AKAP2 FGG SCLT1 TMEM208 NUP188 ZNF7 MIR30D ADGRB2 MRS2 SYNJ2 PPP1R14A
DMAP1 GNB3 B3GALT5 IFFO1 PHF8 ATXN7L2 CNTFR ADAT2 ZNF512 LOC100621521

Genes annotated directly: confidence 1, Array (4332):
A0A286ZS34_PIG, A0A287ARF8_PIG, A0A287ATV8_PIG, A0A287AW63_PIG, A0A287B5Q2_PIG, A0A287B6P1_PIG, A0A287BGX5_PIG, A0A480RQR3_PIG, A0A5G2QDW9_PIG, A0A5G2QE41_PIG, A0A5G2QED1_PIG, A0A5G2QK97_PIG, A0A5G2QQM5_PIG, A0A5G2QSM7_PIG, A0A5G2R0J5_PIG, A0A5G2R0P8_PIG, A0A5G2RBJ3_PIG, AAMP, AAR2, AARS1, AASDH, ABCA1, ABCA6, ABCA9, ABCB1,
ABCB10, ABCB6, ABCB8, ABCB9, ABCC1, ABCC3, ABCC5, ABCC9, ABCE1, ABCF3, ABCG2A, ABCG5, ABHD12, ABHD13, ABHD14A, ABHD17C, ABHD4, ABHD6, ABI1, ABI2, ABL1, ABR, ABRACL, ABRAXAS2, ACAA2,
ACACA, ACAD11, ACADL, ACADS, ACADSB, ACADVL, ACBD3, ACBD5, ACE, ACE2, ACER3, ACIN1, ACKR3, ACLY, ACO1, ACOT13, ACOT7, ACOT9, ACP1, ACP2, ACP5, ACP6, ACSF2, ACSL1, ACSL3,
ACSS1, ACSS3, ACTA1, ACTL6A, ACTN2, ACTR1B, ACTR3B, ACTR8, ACVR1, ACVR1B, ACVR2A, ACVR2B, ACY1, ADAM10, ADAM12, ADAM15, ADAM19, ADAM9, ADAMTS10, ADAMTS13, ADAMTS2, ADAMTS6, ADAMTS9, ADAMTSL1, ADAMTSL3,
ADAP1, ADAR, ADCK5, ADCY1, ADCY5, ADCY6, ADCY9, ADCYAP1R1, ADD1, ADGB, ADGRD1, ADGRF1, ADGRG6, ADGRL1, ADGRL2, ADGRL3, ADH5, ADIPOR2, ADK, ADO, ADORA1, ADSL, AEBP1, AEBP2, AFDN,
AFF2, AFF4, AFTPH, AGA, AGAP1, AGER, AGK, AGL, AGO1, AGO2, AGO4, AGPAT2, AGPAT3, AGPAT4, AGT, AGTR1, AHCTF1, AHCY, AHCYL1, AHI1, AHNAK2, AHR, AIF1, AIFM1, AIFM2,
AIG1, AK2, AK4, AKAP10, AKAP11, AKAP12, AKAP17B, AKAP9, AKIRIN1, AKR1C1, AKR7A2, AKT1S1, AKT3, AKTIP, ALAS1, ALCAM, ALDH18A1, ALDH1L2, ALDH2, ALDH3A2, ALDH5A1, ALDH6A1, ALDH9A1, ALDOB, ALG10,
ALG2, ALG3, ALG8, ALKBH5, ALKBH6, ALMS1, ALOX5, ALOX5AP, ALPK1, AMD1, AMDHD2, AMELX, AMFR, AMIGO1, AMIGO2, AMOT, AMOTL1, AMT, AMZ2, ANAPC1, ANAPC11, ANAPC13, ANAPC15, ANAPC16, ANAPC2,
ANAPC4, ANGEL1, ANGPTL2, ANK1, ANK2, ANK3, ANKFY1, ANKIB1, ANKLE2, ANKRD10, ANKRD11, ANKRD12, ANKRD13A, ANKRD13C, ANKRD16, ANKRD27, ANKRD28, ANKRD34C, ANKRD40, ANKRD44, ANKRD49, ANKRD50, ANKRD52, ANKRD60, ANLN,
ANO10, ANOS1-2, ANP32A, ANTKMT, ANXA6, ANXA7, ANXA8, AOC1, AOPEP, AP1B1, AP1G1, AP2A1, AP2B1, AP2M1, AP3S2, AP5S1, AP5Z1, APAF1, APBB2, APCDD1L, APEH, APH1A, APLP1, APMAP, APOA1,
APOA4, APOD, APOE, APPBP2, AQP5, ARAF, AREL1, ARF3, ARF5, ARF6, ARFGEF1, ARFGEF2, ARFGEF3, ARFIP1, ARG2, ARGLU1, ARHGAP12, ARHGAP17, ARHGAP21, ARHGAP29, ARHGAP31, ARHGAP32, ARHGAP35, ARHGAP36, ARHGAP39,
ARHGAP42, ARHGAP6, ARHGDIB, ARHGEF12, ARHGEF16, ARHGEF17, ARHGEF2, ARHGEF25, ARHGEF3, ARHGEF5, ARHGEF6, ARHGEF9, ARID1A, ARID5B, ARIH2, ARL1, ARL15, ARL2, ARL6IP1, ARL8B, ARMC1, ARMC9, ARMCX2, ARMCX3, ARMH3,
ARNT, ARPC3, ARPC4, ARPC5, ARPC5L, ARPIN, ARRB1, ARRB2, ARSJ, ARSL, AS3MT, ASAH1, ASAP2, ASB1, ASB13, ASB6, ASB7, ASCC1, ASCC2, ASCC3, ASH1L, ASH2L, ASL, ASNS, ASPDH,
ASPH, ASPN, ASPNAT, ASXL2, ATAD1, ATAD2B, ATE1, ATF2, ATF3, ATF7, ATG13, ATG2B, ATG3, ATG5, ATG7, ATG9A, ATL2, ATN1, ATOH8, ATOSA, ATP10B, ATP11C, ATP13A3, ATP1A4, ATP1B3,
ATP23, ATP2B1, ATP2B3, ATP2B4, ATP2C1, ATP4B, ATP5F1E, ATP5MC3, ATP5MF, ATP5MK, ATP5PB, ATP5PO, ATP6AP2, ATP6V0A2, ATP6V0D1, ATP6V1A, ATP6V1B2, ATP6V1E1, ATP7A, ATP8A1, ATP9B, ATPAF2, ATRN, ATRNL1, ATRX,
ATXN1L, ATXN3, ATXN7, AUH, AUP1, AUTS2, AVEN, AVPI1, AZI2, AZIN2, B3GALNT2, B4GALNT2, B4GAT1, BABAM1, BABAM2, BACC1, BACE1, BACH2, BAG1, BAG2, BAG5, BAIAP2, BAIAP2L1, BAIAP2L2, BANP,
BASP1, BAX, BAZ1A, BAZ1B, BAZ2A, BBC3, BBLN, BCAP31, BCAS1, BCAS3, BCAT1, BCKDK, BCL11B, BCL2L1, BCL2L11, BCL2L13, BCL6, BCL6B, BCL9, BCL9L, BCLAF1, BCLAF3, BCOR, BCR, BDH2,
BDP1, BECN1, BFAR, BHLHE41, BICD2, BICDL1, BICRAL, BID, BIN1, BLNK, BLOC1S1, BLTP3A, BMP1, BMP6, BMP7, BMPR1A, BNC2, BNIP2, BOC, BOD1, BOD1L1, BOK, BOLA1, BPHL, BPNT1,
BPNT2, BRCA1, BRD10, BRD3, BRD4, BRI3BP, BRICD5, BRIX1, BRK1, BROX, BRPF1, BSDC1, BST1, BTAF1, BTBD1, BTBD19, BTBD3, BTBD7, BTBD9, BTD, BTG1, BTG3, BTRC, BUB3, BYSL,
BZW1, C11orf52, C11orf54, C12orf4, C14H12orf43, C15orf48, C16orf58, C16orf72, C18orf25, C1GALT1, C1orf115, C1orf131, C1orf198, C1orf21, C1orf210, C1orf74, C1QC, C1QL4, C1QTNF1, C1QTNF2, C2, C20orf194, C20orf27, C2CD5, C2orf76,
C3, C4A, C5orf24, C5orf51, C6H19orf33, C6orf52, C6orf89, C7orf25, C8orf34, C8orf82, C9, C9orf72, CA11, CA13, CA9, CAB39, CAB39L, CABIN1, CABLES1, CACHD1, CACNB2, CACNG4, CACNG8, CACUL1, CADM1,
CALCOCO1, CALCOCO2, CALCRL, CAMK1, CAMK2D, CAMK2N1, CAMKK2, CAMTA2, CAND1, CAP2, CAPN15, CAPN5, CAPN7, CAPZA1, CAPZA2, CARD10, CARF, CARHSP1, CARM1, CARMIL1, CASC3, CASD1, CASK, CASP3, CASP6,
CASTOR1, CASZ1, CBFA2T2, CBL, CBR4, CBX3, CBX5, CC2D2A, CCAR1, CCDC107, CCDC127, CCDC149, CCDC186, CCDC39, CCDC43, CCDC47, CCDC50, CCDC6, CCDC71L, CCDC88C, CCDC90B, CCDC93, CCDC97, CCHCR1, CCL19,
CCL2, CCL21, CCL28, CCL5, CCN3, CCN5, CCNB1, CCNC, CCNDBP1, CCNG1, CCNG2, CCNH, CCNK, CCNL2, CCNT1, CCNY, CCPG1, CCRL2, CCSER2, CCT2, CCT3, CCT4, CCT5, CCT6A, CCT7,
CCT8, CD109, CD1D, CD2, CD276, CD2AP, CD302, CD34, CD36, CD37, CD3D, CD4, CD44, CD53, CD58, CD63, CD68, CD79A, CD83, CD84, CD86, CD99L2, CDA, CDAN1, CDC14A,
CDC25B, CDC26, CDC27, CDC42BPA, CDC42BPB, CDC42EP3, CDC42EP4, CDC42SE1, CDC5L, CDC7, CDC73, CDCP1, CDH11, CDH13, CDH22, CDK10, CDK12, CDK13, CDK14, CDK16, CDK18, CDK19, CDK20, CDK4, CDK5RAP2,
CDK5RAP3, CDK6, CDK7, CDK8, CDK9, CDKL5, CDKN2A, CDKN2B, CDS1, CDYL, CEACAM18, CEBPA, CEBPG, CEBPZ, CELF2, CELSR1, CENATAC, CENPI, CENPM, CENPV, CEP104, CEP164, CEP350, CEP41, CEP68,
CEP85, CEP89, CEP95, CERS5, CFAP97, CFB, CFLAR, CFTR, CGNL1, CH25H, CHCHD10, CHCHD2, CHCHD3, CHD2, CHD4, CHD6, CHD8, CHDH, CHGA, CHI3L1, CHIC2, CHMP2A, CHMP2B, CHMP3, CHMP4B,
CHMP4C, CHMP5, CHN2, CHORDC1, CHPF, CHPT1, CHST10, CHST11, CHST15, CHST2, CHST3, CHST9, CHSY1, CHUK, CHURC1, CIAO2B, CIB1, CIC, CIDEB, CIDEC, CILK1, CILP, CINP, CISD3, CITED1,
CITED4, CIZ1, CKM, CLASP2, CLCA1, CLCN3, CLDN1, CLDN18, CLDN5, CLDN7, CLEC14A, CLEC16A, CLEC2D, CLEC3B, CLIC5, CLIP1, CLIP2, CLK1, CLK2, CLMN, CLMP, CLN6, CLNS1A, CLOCK, CLPB,
CLPTM1, CLPTM1L, CLPX, CLRN3, CLSTN1, CLU, CLUH, CMAH, CMAS, CMBL, CMIP, CMKLR1, CMTM6, CNDP1, CNDP2, CNIH1, CNKSR3, CNNM2, CNNM3, CNOT11, CNOT2, CNOT3, CNOT4, CNOT6L, CNOT7,
CNOT8, CNOT9, CNPPD1, CNPY2, CNPY3, CNRIP1, CNTF, CNTLN, CNTNAP5, COA4, COBLL1, COG1, COG2, COG4, COG5, COG6, COG7, COG8, COL11A2, COL12A1, COL18A1, COL22A1, COL2A1, COL4A1, COL4A2,
COLEC10, COMMD1, COMMD4, COMT, COMTD1, COPB2, COPG2, COPS2, COPS3, COPS4, COPS5, COPS7A, COPS8, COPS9, COPZ2, COQ10B, COQ2, COQ4, COQ5, COQ6, COQ8A, COQ9, CORO1C, CORO2A, CORO6,
COX10, COX15, COX17, COX5B, COX6B1, COX7A1, COX7A2, COX7C, CPE, CPEB2, CPEB3, CPEB4, CPLANE1, CPLX1, CPNE1, CPNE3, CPPED1, CPSF3, CPSF6, CPT1B, CPT2, CPXM1, CRACD, CRADD, CRAMP1,
CRAT, CRB2, CRBN, CREB1, CREB3, CREB5, CREBBP, CREBRF, CREBZF, CREM, CRHR1, CRKL, CRTC3, CRYAB, CRYBB3, CRYBG1, CRYGN, CRYL1, CRYZ, CSDC2, CSF1, CSF2RB, CSF3R, CSGALNACT2, CSK,
CSMD1, CSNK1G2, CSNK2A2, CSPG4, CSRP2, CSTF1, CSTF2T, CSTF3, CTDNEP1, CTDSP2, CTF1, CTIF, CTNS, CTPS2, CTRB2, CTSA, CTSS, CTSZ, CTTNBP2NL, CUEDC2, CUL1, CUL3, CUL7, CUTA, CUX2,
CWC25, CWF19L1, CWF19L2, CXADR, CXCL16, CXXC1, CYB561, CYB5A, CYB5B, CYB5R1, CYB5R3, CYBB, CYC1, CYFIP2, CYGB, CYLD, CYP21A1, CYP27A1, CYP2A19, CYP2J34, CYP3A22, CYP4B1, CYP51A1, CYSRT1, CYTH2,
CYTH4, CZIB, DAAM1, DAB1, DAB2IP, DACT1, DACT2, DAG1, DAGLA, DAZAP1, DBP, DBT, DCAF1, DCAF12, DCAF17, DCAF6, DCAF8, DCAKD, DCHS1, DCLK2, DCP1A, DCT, DCTD, DCTN1, DCTN2,
DCTN5, DCTPP1, DCUN1D3, DDHD1, DDHD2, DDIT3, DDX1, DDX18, DDX21, DDX28, DDX3X, DDX50, DDX54, DDX60, DECR1, DECR2, DEDD, DEF8, DEGS2, DEK, DELE1, DENND10, DENND11, DENND1A, DENND1B,
DENND2D, DENND4A, DENND4C, DENND5A, DENND6A, DEPDC5, DERL1, DERL3, DESI1, DESI2, DFFA, DGAT1, DGCR8, DGKD, DGKH, DGKQ, DHDDS, DHX15, DHX16, DHX32, DHX35, DHX37, DIABLO, DIAPH2, DICER1,
DIMT1, DIP2C, DIPK1A, DISP1, DIXDC1, DKC1, DLAT, DLC1, DLD, DLG1, DLGAP4, DLK2, DLL1, DLST, DMPK, DMTF1, DNAJA1, DNAJA2, DNAJB11, DNAJB12, DNAJB2, DNAJB4, DNAJB5, DNAJB9, DNAJC1,
DNAJC10, DNAJC13, DNAJC14, DNAJC8, DNASE1L1, DNASE1L3, DNMBP, DNMT3B, DNTTIP2, DOC2A, DOCK1, DOCK5, DOCK7, DOCK8, DOCK9, DOK1, DOK5, DOP1A, DPAGT1, DPCD, DPEP1, DPM1, DPP4, DPP6, DPP8,
DPP9, DPY19L3, DPYD, DR1, DRAM2, DRAXIN, DROSHA, DSG2, DSP, DSPP, DST, DTD1, DTNA, DTNB, DTNBP1, DUOX1, DUOXA2, DUSP11, DUSP12, DUSP16, DUSP18, DUSP3, DUSP4, DUSP5, DVL1,
DXO, DYNC1LI2, DYNLL1, DYNLT1, DYRK1B, DYRK2, E2F4, EAPP, EBAG9, EBF1, EBF3, ECE1, ECH1, ECHDC1, ECHDC2, ECHS1, ECI2, ECM1, ECPAS, EDC4, EDEM3, EDNRB, EDRF1, EEF1AKMT3, EEF1D,
EEF2, EEF2K, EEFSEC, EEIG2, EFCAB14, EFEMP1, EFHD1, EFNA1, EFNB2, EFR3A, EFR3B, EFTUD2, EGFL8, EGFR, EGLN1, EHBP1, EHD1, EHD4, EHF, EHHADH, EHMT2, EI24, EIF1AY, EIF1B, EIF2AK2,
EIF2B1, EIF2B2, EIF2B5, EIF3A, EIF3D, EIF3E, EIF3I, EIF3J, EIF4A3, EIF4E, EIF4E3, EIF4EBP1, EIF5B, ELF1, ELF2, ELF4, ELL, ELMO2, ELOA, ELOB, ELOVL1, EMC1, EMC10, EMC3, EMC4,
EMCN, EMG1, EML4, EMSY, EN2, ENAH, ENDOD1, ENG, ENOPH1, ENOSF1, ENPP1, ENPP4, ENSA, ENTPD4, ENTPD6, ENTPD7, ENTREP1, ENTREP3, EP300, EP400, EPAS1, EPB41, EPB41L2, EPB41L3, EPC1,
EPC2, EPCAM, EPDR1, EPG5, EPHA2, EPHA5, EPHA7, EPHB2, EPHB3, EPHX2, EPS15, EPS8, EPS8L3, ERAL1, ERBB2, ERBB3, ERBB4, ERC1, ERFE, ERG, ERGIC3, ERH, ERI3, ERLEC1, ERLIN2,
ERMP1, ERO1A, ERP29, ESCO1, ESRP1, ESS2, ESYT1, ESYT2, ETFA, ETFB, ETS1, ETS2, ETV1, EVI2B, EXD2, EXD3, EXOC1, EXOC5, EXOC6B, EXOC7, EXOSC10, EXOSC4, EXOSC6, EXOSC9, EXPH5,
EXT1, EXTL3, EYA3, EZR, F10, F1RF63_PIG, F1RHI4_PIG, F1RIK6_PIG, F1RJS7_PIG, F1RN91_PIG, F1RW79_PIG, F1RXG7_PIG, F1S0K0_PIG, F1S4M2_PIG, F1SCQ0_PIG, F1SDC8_PIG, F1SF13_PIG, F1STV2_PIG, F8, F8A1, FA2H, FABP5, FADS6, FAF1, FAIM2,
FAM102A, FAM114A1, FAM117B, FAM120A, FAM120C, FAM131C, FAM135A, FAM13A, FAM13C, FAM149A, FAM168A, FAM171A1, FAM174B, FAM204A, FAM20B, FAM3C, FAM53B, FAM76A, FAM89A, FAM8A1, FANK1, FAR1, FARP1, FARSB, FASTKD4,
FAXC, FBH1, FBLN2, FBLN5, FBP1, FBRSL1, FBXL19, FBXL3, FBXL4, FBXL5, FBXO11, FBXO28, FBXO30, FBXO33, FBXO42, FBXO6, FBXO8, FBXO9, FBXW11, FBXW4, FBXW5, FCER1A, FCER1G, FCF1, FCGBP,
FCGR2B, FCHO2, FCHSD2, FCN1, FCN2, FCSK, FDFT1, FEN1, FERMT1, FFAR4, FGD1, FGD3, FGD4, FGF2, FGFR1, FGFR1OP2, FH, FHDC1, FHIP1B, FHIP2A, FHIP2B, FHL2, FHL3, FHOD3, FICD,
FILIP1L, FIP1L1, FIS1, FITM2, FKBP14, FKBP15, FKBP4, FLNC, FLRT2, FLRT3, FLT1, FMNL2, FMO3, FMO5, FMR1, FNBP1, FNBP1L, FNDC3A, FOLR2, FOS, FOXE3, FOXF2, FOXJ1, FOXJ3, FOXN2,
FOXN4, FOXO1, FOXO4, FOXP2, FOXP3, FOXP4, FOXQ1, FPGS, FRK, FRMD4A, FRMD4B, FRRS1, FRS2, FRZB, FUCA1, FUCA2, FUNDC1, FUNDC2, FUOM, FURIN, FUS, FUT1, FUT2, FUT8, FXR1,
FXYD5, FXYD7, FYN, FYRD1, FYTTD1, FZD10, FZD4, FZD7, GAA, GAB2, GABARAPL2, GABBR2, GADD45B, GADD45G, GAK, GAL3ST1, GALK2, GALM, GALNS, GALNT1, GALNT12, GALNT2, GALNT3, GALNT7, GALR3,
GALT, GAN, GAP43, GARIN5A, GARRE1, GARS1, GART, GAS7, GATA3, GATA5, GATA6, GATAD2B, GATC, GBA2, GBF1, GCLC, GCN1, GDAP2, GEM, GFAP, GFRA1, GFUS, GGA1, GGACT, GGCX,
GGT1, GGT5, GGT7, GGTA1, GHRHR, GHSR, GID8, GIGYF1, GINM1, GIT1, GIT2, GJB1, GLB1L, GLCCI1, GLCE, GLIPR1, GLIPR2, GLIS2, GLMP, GLO1, GLRX5, GLS, GLYCTK, GLYR1, GM2A,
GMCL1, GMDS, GMFB, GMPPA, GMPR, GMPR2, GNA12, GNA14, GNAI1, GNAI3, GNB1L, GNB2, GNB5, GNG10, GNG2, GNL2, GNL3L, GNPTAB, GNPTG, GOLGA1, GOLGA3, GOLGA4, GOLGA7, GOLIM4, GOLM2,
GOPC, GORASP1, GORASP2, GOSR2, GOT1, GP1BB, GPAA1, GPANK1, GPBP1, GPBP1L1, GPC1, GPC3, GPC6, GPCPD1, GPD2, GPER1, GPHN, GPR107, GPR108, GPR137B, GPR155, GPR183, GPR39, GPRASP3, GPRC5B,
GPRC5C, GPRIN1, GPS2, GPSM3, GPX7, GPX8, GRAMD1A, GRAMD1B, GRAMD2A, GRAMD4, GRB2, GREM1, GRIA3, GRIFIN, GRIN2C, GRIPAP1, GRK3, GRK5, GRP, GRSF1, GRTP1, GSG1L, GSK3A, GSPT1, GSTA1,
GSTA4, GSTK1, GSTO1, GTF2A1, GTF2B, GTF2E2, GTF2I, GTF2IRD1, GTF3C4, GTF3C5, GTPBP1, GTPBP2, GTPBP4, GUCA2B, GUCD1, GUCY1A1, GUCY1B1, GUSB, GYPC, GYS1, H2AC12, H2AC20, H2AC21, H2AW, H2AZ1,
HABP2, HACE1, HADHA, HADHB, HAMP, HAND2, HAS1, HBB, HBS1L, HCCS, HCFC1R1, HCFC2, HCN3, HDAC2, HDAC4, HDAC5, HDAC6, HDAC7, HDAC9, HDDC3, HDGF, HDGFL3, HDHD2, HEATR1, HEATR5A,
HEATR5B, HEBP1, HEBP2, HECA, HECTD1, HECTD3, HELZ, HERC1, HERC2, HERC4, HES7, HEXA, HEXD, HEXIM1, HEYL, HGSNAT, HHAT, HHIP, HIBADH, HIC2, HID1, HIF1AN, HIGD2A, HINT1, HIP1,
HIP1R, HIPK4, HIRA, HIVEP2, HLCS, HLF, HM13, HMG20A, HMGB1, HMGCS1, HMGXB4, HMOX1, HNF4A, HNRNPA2B1, HNRNPAB, HNRNPC, HNRNPD, HNRNPDL, HNRNPH3, HOOK3, HOPX, HOXA4, HP, HP1BP3, HPGD,
HPS1, HPS3, HPSE, HR, HRH4, HS1BP3, HS2ST1, HS6ST1, HS6ST2, HSD17B10, HSD17B12, HSD17B4, HSF4, HSPA12A, HSPA14, HSPB8, HSPE1, HSPG2, HSPH1, HUS1, HVCN1, HYAL1, HYCC1, HYCC2, HYI,
HYOU1, I3L9Z6_PIG, I3LAX9_PIG, I3LFU3_PIG, I3LKY7_PIG, I3LLG5_PIG, I3LM43_PIG, IAH1, IARS1, IARS2, IBTK, ICA1L, ICMT, ID4, IDE, IDH3A, IDH3B, IDH3G, IDS, IER3IP1, IFI30, IFI44, IFIT2, IFIT5, IFNGR1,
IFRD1, IFT172, IFT46, IFT52, IGF1R, IGF2BP2, IGF2R, IGFBP4, IGFBP6, IGSF10, IGSF3, IHH, IKBKE, IKZF2, IKZF4, IKZF5, IL13RA1, IL17B, IL17D, IL17F, IL17RA, IL17RD, IL22RA1, IL33R, IL4R,
ILDR1, ILK, ILKAP, IMMT, IMP4, INF2, ING4, INHA, INHBA, INO80, INO80D, INPP4A, INPP5A, INPP5B, INPP5F, INPP5J, INPP5K, INPPL1, INSIG1, INTS12, INTS14, INTS3, INTS6, INTS9, INVS,
IP6K1, IPO11, IPO13, IPO9, IQCE, IQSEC1, IRAK1, IRAK2, IRAK4, IREB2, IRF1, IRF2, IRF3, IRF6, IRF9, IRS1, ISG15, ISLR, ITGA10, ITGA5, ITGA6, ITGAV, ITGB1BP1, ITGB2, ITGB4,
ITGB5, ITGB6, ITGBL1, ITPK1, ITPR2, ITPRIP, ITSN1, ITSN2, IVD, IYD, JADE2, JADE3, JAG1, JAM3, JARID2, JCAD, JMJD8, JPT1, JPT2, JTB, JUNB, K7GKB8_PIG, K7GNK3_PIG, K7GSB8_PIG, KALRN,
KANK1, KANSL1, KANSL2, KANSL3, KAT14, KAT6A, KAT6B, KAT7, KAT8, KATNAL1, KATNIP, KCMF1, KCNC2, KCNE5, KCNIP2, KCNJ15, KCNJ16, KCNJ8, KCNK1, KCNN3, KCNN4, KCNQ4, KCNQ5, KCTD10, KCTD12,
KCTD2, KCTD3, KCTD5, KCTD9, KDELR1, KDELR3, KDM1A, KDM2A, KDM4A, KDM4C, KDM5A, KDM5B, KDM5C, KDM6A, KDM7A, KDM8, KDR, KHDC4, KHNYN, KIAA0930, KIAA1549, KIAA1671, KIAA2013, KIF13B, KIF16B,
KIF1B, KIF21B, KIF2A, KIF5B, KIF7, KIFAP3, KIT, KITLG, KLF12, KLF13, KLF4, KLF7, KLF9, KLHDC10, KLHDC2, KLHDC3, KLHDC7B, KLHL18, KLHL22, KLHL28, KLHL42, KLHL9, KMT2C, KPNA3, KPNB1,
KRAS, KREMEN1, KRT10, KRTCAP3, KTI12, KTN1, KYAT3, LAMA4, LAMB2, LAMC2, LAMC3, LAMP1, LAMTOR1, LAMTOR3, LAMTOR4, LANCL2, LARP4, LARP4B, LAS1L, LATS1, LCAT, LCLAT1, LCN15, LCORL, LCP1,
LDAH, LDB1, LDB2, LDB3, LDHD, LDLRAP1, LEPROT, LGALS1, LGALS3, LGALS7, LGALSL, LHB-2, LHFPL1, LHFPL4, LHPP, LIFR, LIG3, LIMD1, LIMK2, LIMS1, LIMS2, LIN7C, LIPA, LIPE, LIX1L,
LMAN1, LMBRD1, LMBRD2, LMF1, LMF2, LMNA, LMNB2, LMO4-2, LMO7, LMTK2, LOC100152536, LOC100152940, LOC100153205, LOC100153340, LOC100153366, LOC100153468, LOC100153598, LOC100154128, LOC100154179, LOC100154182, LOC100155572, LOC100156664, LOC100157018, LOC100157955, LOC100510975,
LOC100511937, LOC100512174, LOC100512195, LOC100513346, LOC100513517, LOC100514282, LOC100514909, LOC100515534, LOC100515837, LOC100517129, LOC100517649, LOC100518170, LOC100519473, LOC100520329, LOC100521688, LOC100522225, LOC100522569, LOC100522887, LOC100523079, LOC100523244, LOC100524016, LOC100524144, LOC100524431, LOC100524855, LOC100524873,
LOC100525318, LOC100525350, LOC100622590, LOC100622780, LOC100623255, LOC100624086, LOC100624149, LOC100624152, LOC100624329, LOC100626318, LOC100736566, LOC100737180, LOC100737265, LOC102158679, LOC102158693, LOC102159861, LOC102161654, LOC102162486, LOC102164547, LOC102165849, LOC106504189, LOC110255326, LOC110255374, LOC110257159, LOC110257935,
LOC110258620, LOC110258722, LOC110259080, LOC110259162, LOC110259265, LONP2, LONRF3, LOX, LPAR1, LPGAT1, LPIN1, LPIN3, LRATD2, LRBA, LRCH1, LRCH3, LRCH4, LRFN5, LRIG1, LRIG2, LRIG3, LRP10, LRP11, LRP6, LRPAP1,
LRPPRC, LRR1, LRRC1, LRRC20, LRRC27, LRRC3C, LRRC40, LRRC41, LRRC45, LRRC47, LRRC57, LRRC58, LRRC73, LRRC8A, LRRFIP1, LRRIQ4, LRRK1, LRRN4, LRTM2, LSAMP, LSG1, LSM1, LSM14A, LSM2, LSM6,
LSMEM2, LSR, LTA, LTBP1, LTBP2, LTBR, LTN1, LUC7L3, LUZP1, LXN, LY75, LYN, LYPLA1, LYST, LYVE1, LYZL6, LZIC, LZTR1, LZTS1, LZTS2, M6PR, MAD2L1BP, MADCAM1, MADD, MAFF,
MAGEB18, MAGI3, MAGT1, MAK16, MALT1, MAML2, MAML3, MAMLD1, MAN1A1, MAN1A2, MAN2A2, MANBA, MANBAL, MANEA, MANF, MAP1B, MAP1LC3A, MAP1LC3B, MAP2, MAP2K4, MAP3K1, MAP3K2, MAP3K20, MAP3K21, MAP3K3,
MAP3K7, MAP3K9, MAP4K3, MAP4K4, MAP7D1, MAPK14, MAPK6, MAPK8, MAPKAPK2, MAPKAPK3, MAPKAPK5, MAPKBP1, MARCHF5, MARCHF6, MARCKS, MARF1, MARK4, MARVELD3, MATN2, MATN4, MAU2, MAVS, MAZ, MBD2, MBD5,
MBD6, MBIP, MBNL3, MBOAT2, MBOAT7, MBP, MBTD1, MBTPS1, MBTPS2, MCAM, MCAT, MCCC2, MCFD2, MCM2, MCM3AP, MCMBP, MCRIP2, MCU, MCUR1, MDM2, ME1, MEA1, MECP2, MED1, MED10,
MED12, MED14, MED15, MED23, MED28, MED6, MED9, MEF2A, MEGF6, MEGF9, MEMO1, MEOX2, MESD, MESP2, MET, METAP2, METTL16, METTL3, METTL9, MEX3A, MEX3C, MFAP2, MFAP5, MFGE8, MFN2,
MFNG, MFSD11, MFSD6, MGA, MGAT4A, MGAT4C, MGAT5, MGLL, MGMT, MGRN1, MGST3, MIA3, MICAL3, MICU1, MID1, MIEF1, MIEN1, MIER3, MIF, MIF4GD, MIMS2, MINDY1, MINK1, MINPP1, MIOS,
MIR105-1, MIR107, MIR1224, MIR124A-2, MIR130B, MIR133B, MIR1343, MIR149, MIR181A-1, MIR182, MIR185, MIR192, MIR195, MIR212, MIR23A, MIR23B, MIR27A, MIR320, MIR324, MIR326, MIR338, MIR342, MIR370, MIR383, MIR503,
MIR574, MIR7-2, MIR874, MIR935, MITF, MKKS, MKLN1, MKNK1, MLF2, MLLT10, MLLT3, MLXIP, MMD, MMP14, MMP15, MMP16, MMP23, MMP9, MMS19, MMUT, MNAT1, MNDA, MOB1B, MON1A, MON2,
MORC2, MORN4, MOSPD1, MOSPD2, MOSPD3, MOV10, MPC2, MPDU1, MPDZ, MPHOSPH9, MPLKIP, MPPE1, MPPED2, MPZL3, MRC1, MRC2, MROH1, MROH6, MRPL14, MRPL18, MRPL20, MRPL3, MRPL38, MRPL39, MRPL43,
MRPL45, MRPL48, MRPL49, MRPL52, MRPL53, MRPS15, MRPS17, MRPS18A, MRPS2, MRPS21, MRPS22, MRPS24, MRPS26, MRPS34, MRRF, MRTFA, MRTFB, MSANTD2, MSH4, MSI2, MSL2, MSMO1, MST1R, MTA3, MTARC1,
MTARC2, MTCP1, MTDH, MTF1, MTFP1, MTFR1L, MTHFD1, MTHFD2L, MTHFR, MTHFSD, MTMR1, MTMR10, MTMR11, MTMR2, MTMR3, MTMR7, MTMR9, MTR, MTSS1, MTSS2, MTUS1, MUC20, MVP, MX1, MXD1,
MXD4, MXI1, MYBL1, MYBL2, MYC, MYCBP2, MYD88, MYEF2, MYH1, MYH14, MYLIP, MYNN, MYO10, MYO1E, MYO5A, MYO5B, MYO5C, MYO6, MYO7B, MYO9A, MYSM1, N4BP1, NAA10, NAA15, NAA25,
NAA35, NAA50, NAA60, NAALADL2, NAB2, NABP1, NABP2, NACC1, NAGA, NAGK, NAMPT, NANOS1, NAP1L1, NAPA, NAPG, NARS1, NASP, NAV1, NAV3, NAXE, NBEAL1, NBEAL2, NBL1, NBN, NCAM1,
NCAPG2, NCBP1, NCBP2, NCBP3, NCCRP1, NCEH1, NCK1, NCKAP5L, NCL, NCOA2, NCOA3, NCOA4, NCOA5, NCOR2, NCS1, NCSTN, NDEL1, NDFIP1, NDFIP2, NDST2, NDUFA3, NDUFA8, NDUFA9, NDUFAB1, NDUFB2,
NDUFB4, NDUFB5, NDUFB6, NDUFB9, NDUFS2, NDUFS4, NDUFS6, NDUFS7, NECAP2, NECTIN2, NECTIN3, NEDD4L, NEDD8, NEDD9, NEK4, NEK6, NEK7, NEK9, NELFE, NEMF, NEMP2, NEO1, NES, NEXN, NFASC

Identifier: BTO:0000493
Parent terms: is a bladder
